# PMC9724253-12920 2022 1407 MOESM1 ESM.pdf-236-ZNF362 ZNF362

Organism: Homo sapiens
Source: Enrichr library Rummagene transcription factors
Set type: gene sets mined from supplementary tables of open-access papers
Resource: https://rummagene.com/

Genes (42):
- ELN (elastin)
- BTBD9 (BTB domain containing 9)
- HPD (4-hydroxyphenylpyruvate dioxygenase)
- MSH4 (mutS homolog 4)
- DVL1P1 (dishevelled segment polarity protein 1 pseudogene 1)
- DVL1 (dishevelled segment polarity protein 1)
- SYF2 (SYF2 pre-mRNA splicing factor)
- LINGO1 (leucine rich repeat and Ig domain containing 1)
- SLC6A9 (solute carrier family 6 member 9)
- ODAD2 (outer dynein arm docking complex subunit 2)
- EIF3C (eukaryotic translation initiation factor 3 subunit C)
- USF1 (upstream transcription factor 1)
- RSPO4 (R-spondin 4)
- FZD4 (frizzled class receptor 4)
- TAF1C (TATA-box binding protein associated factor, RNA polymerase I subunit C)
- SUCLG2 (succinate-CoA ligase GDP-forming subunit beta)
- PYGM (glycogen phosphorylase, muscle associated)
- CD4 (CD4 molecule)
- ZNF146 (zinc finger protein 146)
- RRP12 (ribosomal RNA processing 12 homolog)
- CMTR2 (cap methyltransferase 2)
- NSUN2 (NOP2/Sun RNA methyltransferase 2)
- AKT1 (AKT serine/threonine kinase 1)
- FZD6 (frizzled class receptor 6)
- GTF2I (general transcription factor IIi)
- HYDIN (HYDIN axonemal central pair apparatus protein)
- CERCAM (cerebral endothelial cell adhesion molecule)
- BBS7 (Bardet-Biedl syndrome 7)
- ACACA (acetyl-CoA carboxylase alpha)
- CTDP1 (CTD phosphatase 1)
- IMPDH1 (inosine monophosphate dehydrogenase 1)
- LPAR1 (lysophosphatidic acid receptor 1)
- CTTN (cortactin)
- GLO1 (glyoxalase I)
- GRHPR (glyoxylate and hydroxypyruvate reductase)
- POLD1 (DNA polymerase delta 1, catalytic subunit)
- IL4I1 (interleukin 4 induced 1)
- EIF3CL (eukaryotic translation initiation factor 3 subunit C like)
- RPL39 (ribosomal protein L39)
- PEPD (peptidase D)
- SCAMP3 (secretory carrier membrane protein 3)
- NCKAP5 (NCK associated protein 5)

Study: PMC9724253
